GO term: glutamate-cysteine ligase regulator activity
Species: Caenorhabditis elegans
Database: Gene Ontology annotations
Description: Binds to and modulates the activity of glutamate-cysteine ligase.
Identifier: GO:1990609
Parent terms: is a ligase regulator activity
Aspect: molecular function
Evidence codes: IBA biological aspect of ancestor

Genes annotated directly (1):
- gclm-1 (GCS light chain): enables, IBA
